ferredoxin hydrogenase complex
Escherichia coli K-12, Gene Ontology annotations

An enzyme complex that catalyzes the oxidation of reduced ferredoxin. Hydrogenase contains iron-sulfur clusters, and some contain nickel; it can use molecular hydrogen for the reduction of a variety of substances.

Identifier: GO:0009375
Parent terms: is a intracellular protein-containing complex; is a oxidoreductase complex
Aspect: cellular component
Evidence codes: IEA electronic annotation

Genes annotated directly (2):
- hybO (hydrogenase 2 small subunit): part of, IEA
- hyaA (hydrogenase 1 small subunit): part of, IEA
